Organism: Mus musculus
Source: Enrichr library MGI Mammalian Phenotype 2017
Set type: genes associated with a phenotype

Genes (17):
Pik3cd, Wwtr1, Runx3, Lig4, Vdr, Il10, Abcc4, Tnfaip3, Trpv5, Tnf, Enpp3, Mir155, Inpp5d, Pip4k2c, Socs1, Slc22a4, Smtn

Gene set: MP:0001858 intestinal inflammation
